Organism: Arabidopsis thaliana
Source: Gene Ontology annotations
Aspect: molecular function
Evidence codes: IBA biological aspect of ancestor; IDA direct assay; IEA electronic annotation; ISS sequence or structural similarity

Genes annotated directly (1):
- AT2G04700: enables, IDA PMID:29920827; IEA; ISS; IBA

GO term: ferredoxin-thioredoxin reductase activity
Catalysis of the reaction: 2 H+ + 2 a reduced ferredoxin + an oxidized thioredoxin = 2 an oxidized ferredoxin + a reduced thioredoxin, involving a 4Fe-4S cluster and an adjacent active-site disulfide.
Identifier: GO:0103012
Synonyms: ferredoxin:thioredoxin reductase activity
Parent terms: is a oxidoreductase activity, acting on a sulfur group of donors, iron-sulfur protein as acceptor
